Organism: Xenopus laevis
Source: Alliance of Genome Resources disease annotations
Evidence codes: IEA electronic annotation

Associated genes (1):
- arhgdia.L (Rho GDP dissociation inhibitor (GDI) alpha L homeolog): implicated via orthology, IEA based on ARHGDIA (Hsa)

Disease: nephrotic syndrome type 8
A familial nephrotic syndrome characterized by neonatal or early childhood onset steroid resistant renal disease that has material basis in homozygous or compound heterozygous mutation in the ARHGDIA gene on chromosome 17q25.
Identifier: DOID:0080389
Synonyms: ARHGDIA-RELATED CONDITION; NPHS8
Parent terms: is a autosomal recessive disease; is a familial nephrotic syndrome
